Organism: Rattus norvegicus
Source: Alliance of Genome Resources disease annotations
Evidence codes: IEA electronic annotation

Associated genes (1):
- Crlf1 (cytokine receptor-like factor 1): implicated via orthology, IEA based on CRLF1 (Hsa)

Disease: cold-induced sweating syndrome 1
A cold-induced sweating syndrome that has material basis in homozygous or compound heterozygous mutation in the CRLF1 gene on chromosome 19p13 and is characterized in the neonatal period by orofacial weakness with impaired sucking and swallowing resulting in poor feeding necessitating medical intervention.
Identifier: DOID:0080329
Synonyms: CISS1; Crisponi/cold-induced sweating syndrome 1
Parent terms: is a cold-induced sweating syndrome
